# Adam10

Organism: Mus musculus
Source: miEAA, miRTarBase mature

microRNAs (9):
- mmu-miR-136-5p
- mmu-miR-15a-5p
- mmu-miR-17-5p
- mmu-miR-297a-5p
- mmu-miR-301b-3p
- mmu-miR-324-3p
- mmu-miR-340-5p
- mmu-miR-7b-5p
- mmu-miR-9-5p
